Transcription factor: ZNF749 (zinc finger protein 749)
Species: Homo sapiens
Database: ChEA3 tissue library, muscle
Content: genes co-expressed with the factor in samples of this tissue

Co-expressed genes (300):
NECAP1, EIF4A1, DDX31, ZNF8-ERVK3-1, ZNF473, SLC39A9, DHX15, KLHL11, ZNF627, CAPZA1, CCT5, RUVBL1, ASCC3, TOPORS, ZNF730, SMG8, RLIM, CPSF3, RP11-598P20.3, TAF2, GDI2, SEC23B, RP11-717K11.2, GTF2E2, CENPN,
ZNF286A, XRN2, CDCA2, BCL10, NUP50, PAFAH1B2, ERI1, RDH11, HEATR1, YARS2, STX6, ZNF317, VMA21, UGCG, BAZ1A, RCC1, LRRC59, RPN1, CHIC2, KIF20B, MGAT2, SET, DDX21, CBFB, ODF2,
TRA2B, HDX, PLEKHB2, NUDCD1, TMED7-TICAM2, ZNF410, EDRF1, AQR, NUP58, UBA6, GATC, FAF2, UBE2S, EMC1, ABCE1, SELENOI, CSNK1A1, SKA3, GPR156, KPNB1, WDR3, KIAA1586, M6PR, CSNK1G1, CFAP20,
CLTC, ZSCAN23, RNGTT, PPP4R2, LRRC40, MTA2, TRIT1, PTPN1, SRBD1, FADD, CIP2A, TMEM183A, POLR2B, HSPA8, SS18, ZNF805, RGS17, XRCC5, MOB1A, MCTS2, ZNF816, TDP1, CCNF, ZNF112, TMEM41B,
ZSCAN20, RACGAP1, GLUD1, WRN, KNSTRN, H2BC5, NRAS, INTS13, PANK2, TARS1, SACM1L, TRAIP, LEMD3, LDAH, ZNF35, ZNF625, ZNF845, BUB1, EIF2S1, HNRNPC, PIP4K2A, DNAJC9, PRPF4, CAPRIN1, SNRNP40,
ACTR8, G2E3, FAM91A1, MTMR2, H2AC4, POLR1F, RAP1GDS1, SRSF1, CAND1, WDHD1, TMX2P1, BUB1B, CDK17, H3C13, PTTG1, PGM2, FANCB, XPO5, NEMP2, DBF4, ASB7, HNRNPF, SF3B3, CCNB1, RO60,
H2BC13, KIF18A, DNASE1L2, H4C11, G3BP1, CDC123, MASTL, SPRED1, ZNF416, ZNF155, AMMECR1L, UBE2C, H2AC12, RBM12, RP11-174O3.3, EAF1, PRPSAP2, PRPF40A, ASPM, SMARCAD1, STK4, ATP11B, ZMYM1, SLC71A1, POT1,
MAK16, FUBP1, ACTR3, NIPA2, R3HCC1L, DHX9, RLF, ZDHHC20, CSTF2, ZUP1, EDEM3, AURKA, ZNF887P, BZW1, WDR75, H4C8, DIMT1, CENPE, CTD-2116N17.1, TPX2, RARS1, ORC5, BMAL2, SPAG5, PPP4R3B,
RUVBL2, POLE2, CDC20, AMD1, TBL2, NCAPG, COPB1, PPP4R1, H3C1, H3C11, ALDH18A1, H4C5, RP11-170L3.4, DIABLO, LIN7C, DCUN1D3, PPIA, VPS33B, PDCD2, NOL10, LBX2, MARCHF3, RAD18, DDX20, YRDC,
CDCA3, PDCD11, ZNF525, POP1, SSR3, RBBP9, IGF2BP3, CEP55, H2BC12L, MSH6, CDC42, PHF5A, H2BC18, TMED7, RPE, B9D1, RBM27, CDCA4, H2BC4, ZNF280C, RP3-468K18.6, DLGAP5, ULBP3, DYRK3, SBNO1,
SOAT1, NDC1, RAB8A, UGGT1, SFXN1, AZIN1, DCBLD2, KIF2C, H3C2, PANO1, KPNA2, NAA15, KIF20A, SUV39H2, DCTN5, PDE10A, PSPH, NIP7, H2BC11, YEATS2, CCNB2, H2AC21, CCNA2, PFAS, STIL,
KDM5A, EIF4A3, SENP5, BCAT1, DNA2, ANLN, SEC23A, H2AC25, TUBB4B, RFWD3, CREB1, SPRING1, TNPO3, BOLA2, PHTF1, ANKRD13C, ZIK1, AGFG1, ENTPD7, ZBTB9, BBS12, TRIP13, TMPPE, ALG2, AC010522.1
